# T follicular helper(Tfh) cell, Lymph, Angioimmunoblastic T-cell lymphomas

Organism: Homo sapiens
Source: CellMarker 2.0
Tissue: Lymph
Condition: Angioimmunoblastic T-cell lymphomas

Marker genes (7):
- PDCD1 (programmed cell death 1): reported as PD1; experiment (PMID 30952970)
- CCR5 (C-C motif chemokine receptor 5): experiment (PMID 30952970)
- ICOS (inducible T cell costimulator): experiment (PMID 30952970)
- BCL6 (BCL6 transcription repressor): experiment (PMID 30952970)
- APCS (amyloid P component, serum): reported as SAP; experiment (PMID 30952970)
- MME (membrane metalloendopeptidase): reported as CD10; experiment (PMID 30952970)
- CXCL13 (C-X-C motif chemokine ligand 13): experiment (PMID 30952970)

Cell Ontology: CL:0002038
Papers: The pathological features of angioimmunoblastic T-cell lymphomas with IDH2 R172 mutations. Modern pathology : an official journal of the United States and Canadian Academy 2019 (PMID 30952970)
